# GO0006261 dna dependent dna replication

Organism: Homo sapiens
Source: miEAA, miRWalk GO mature

microRNAs (40):
hsa-let-7b-5p, hsa-let-7e-5p, hsa-miR-107, hsa-miR-1226-3p, hsa-miR-1301-3p, hsa-miR-130b-3p, hsa-miR-149-5p, hsa-miR-15a-3p, hsa-miR-16-5p, hsa-miR-183-5p, hsa-miR-186-5p, hsa-miR-18a-3p, hsa-miR-193b-3p, hsa-miR-19b-3p, hsa-miR-20a-5p, hsa-miR-21-5p, hsa-miR-221-3p, hsa-miR-222-3p, hsa-miR-26a-5p, hsa-miR-26b-5p, hsa-miR-296-3p, hsa-miR-31-5p, hsa-miR-324-3p, hsa-miR-339-5p, hsa-miR-340-5p,
hsa-miR-342-5p, hsa-miR-34a-5p, hsa-miR-365a-3p, hsa-miR-373-3p, hsa-miR-375-3p, hsa-miR-423-3p, hsa-miR-484, hsa-miR-551b-3p, hsa-miR-615-3p, hsa-miR-7-5p, hsa-miR-708-5p, hsa-miR-92a-3p, hsa-miR-93-5p, hsa-miR-940, hsa-miR-98-5p
